mmu-miR-6983-3p
Mus musculus, DIANA-TarBase v9

Targets supported by HITS-CLIP (8):
- Vcpip1 (valosin containing protein (p97)/p47 complex interacting protein 1)
- Smarca2 (SWI/SNF related BAF chromatin remodeling complex subunit ATPase 2)
- Pdcd6ip (programmed cell death 6 interacting protein)
- Bhlhe41 (basic helix-loop-helix family, member e41)
- Zmiz1 (zinc finger, MIZ-type containing 1)
- Rps3 (ribosomal protein S3)
- Ptpn3 (protein tyrosine phosphatase, non-receptor type 3)
- Rundc1 (RUN domain containing 1)
